Set: MP_ABNORMAL_SUBSTANTIA_NIGRA_PARS_COMPACTA_MORPHOLOGY
Species: Mus musculus
Database: MSigDB 2026.2.Mm, Mammalian Phenotype Ontology
Description: any structural anomaly of the posterior (dorsal) part of grey matter of the substantia nigra which contains large, polygonal, and densely packed dopamine-producing cells; pars compacta neurons are pigmented in many species
Exact source: MP:0013219

Members (9):
- Cntnap4 (contactin associated protein-like 4)
- Hyou1 (hypoxia up-regulated 1)
- Il6 (interleukin 6)
- Kcnj6 (potassium inwardly-rectifying channel, subfamily J, member 6)
- Park7 (Parkinson disease (autosomal recessive, early onset) 7)
- Pitx3 (paired-like homeodomain transcription factor 3)
- Pla2g6 (phospholipase A2, group VI)
- Prkn (parkin RBR E3 ubiquitin protein ligase)
- Vps35 (VPS35 retromer complex component)
